# lipid transport across blood-brain barrier

Organism: Danio rerio
Source: Gene Ontology annotations
Aspect: biological process
Evidence codes: IBA biological aspect of ancestor; ISS sequence or structural similarity

The directed movement of lipid molecules passing through the blood-brain barrier.

Genes annotated directly (2):
- mfsd2aa (MFSD2 lysolipid transporter A, lysophospholipid a): involved in, ISS; IBA
- mfsd2ab (MFSD2 lysolipid transporter A, lysophospholipid b): involved in, ISS; IBA

Identifier: GO:1990379
Synonyms: lipid transport across blood brain barrier
Parent terms: is a lipid transport; is a transport across blood-brain barrier
